# GOBP_ACROSOME_ASSEMBLY

Organism: Homo sapiens
Source: MSigDB 2026.2.Hs, GO biological process

acrosome assembly

Members (29):
ACRBP ACTL7A ACTL9 AGFG1 AGFG2 CCDC136 CCDC38 CFAP65 CHN2 CYLC1 GARIN1A GARIN1B IZUMO3 KNL1 MYCBPAP PAFAH1B1 PDCL2 PFN4 PLN RFX2 SLC9A8 SOX30 SPACA1 SPINK2 SPPL2C
TMPRSS12 VPS13B ZPBP ZPBP2

Exact source: GO:0001675
